# AIRE (autoimmune regulator)

Organism: Homo sapiens
Source: DoRothEA, low-confidence levels D and E
Confidence scale: A (highest, curated) to E (lowest, predicted from motifs or co-expression)

Confidence E, positive mode of regulation (416):
PRB3 TOP3A KIF2A MAP3K21 TSGA10 ZNHIT6 LTN1 OR13C3 FOXD4L5 ARID4A CNEP1R1 RBM39 TC2N KPRP GMEB2 CASD1 ZNF311 THRAP3 ATP1A1 NLGN1 RNASEL KCNMA1 ZSCAN5A TDRD5 OPA3
FBXO24 HMCN1 FKBP14 TCF7L2 RNF121 HCFC2 MIA HNRNPUL1 BRD7 OR8U1 PLEK2 METAP1D ZNF432 SPRR2G MYOZ2 BTBD7 HP1BP3 SLC4A4 BBOF1 TFAP2D FSAF1 HDAC9 PIP4K2B GARIN1A THSD4
ITGA6 DOCK9 GASK1B SYT14 ORC1 CDC27 SEMA6A DTNB NPEPPS TMC2 COBLL1 PPP1R8 SOX5 SUN3 SLC25A38 TKTL2 HELZ2 SLC38A2 AZI2 LHX8 EPHB6 RPA2 SDCCAG8 OR1N2 GLRA3
ATXN7 C11orf40 ELL2 NCALD EEIG1 CYP26B1 AHCYL1 SLCO4C1 BIRC2 DENND4A CLLU1 ADAM10 PRKN OSBP2 PRB4 PLS1 ZPBP2 ACVR1B ENOX1 ERV3-1 ZC3H12D QNG1 SELL EGLN1 STK33
SCAF4 ACACA MRPL46 MARCHF8 DACH1 LSM5 ETFRF1 MTMR7 ANKRD22 ZNF462 DNAH1 MLH1 FBXL13 MRPL37 LIG1 C3orf38 BCAT1 CHRNA1 CCNYL1 MECOM CSMD3 GPR141 HLA-DPA1 EPHA4 TFDP2
CPB1 APOL1 LUZP6 CLCN5 PKN2 RAI14 TNFSF12 RPL13 PIP5K1B SYNJ2BP SUPT20H COL4A5 ANAPC13 RHAG KCNJ9 DICER1 ADGRF1 CXCL6 RPE CKAP2L CLEC12A ZNF257 NNMT FGFR2 DNAAF5
ACE2 IGBP1 NOS1 MTMR11 ZNF675 FANK1 FOXD4 RLIM OCLM OSCAR STARD7 SPARCL1 FREM2 MOBP POU3F4 TUSC1 ZNF729 OSBPL9 EFCAB13 C3orf36 MTFMT PTGES3L C19orf44 NAT10 TBC1D31
TBC1D22B CTSB CLMN RETREG2 PIEZO2 ARHGEF28 HMGB4 GLIS3 NOC3L XYLB SLC13A1 MTTP TBP CDR2L ASB12 HYDIN SPATA13 KLHL12 ANO4 MAP4 ATP6V1G3 TATDN3 VXN SNX17 RNF186
CUL1 ZNF517 SLC12A8 HGSNAT ARHGAP10 PBRM1 IFNA2 MAGEA11 KIF20B SPAG11B STXBP5 KHDC1L HMOX2 CAMK2D OR13C9 RBBP6 HSD3B2 CCDC182 SH2D4B PRPF39 TRPM7 UBC COQ7 TMEM237 TUBA8
FREM1 CDH19 ATP6V1E2 ANAPC7 TRPC4 PTGES3L-AARSD1 BEGAIN DYRK4 FBXL5 ZNF607 TRMT44 TNFSF12-TNFSF13 CLASP2 ARMC8 SBNO1 TOPBP1 SLC22A1 CDKL5 MMP24 MBD3 MOV10L1 RADIL CHN1 DCLK3 EPN2
ATXN7L3 GPR55 CGGBP1 FXYD6 NSMCE4A COP1 KRTAP1-4 AKAP19 OR51E2 NUTM2G PFKM FOXP1 PARD3 CD302 RABGAP1L ARNT2 ZCCHC4 GNAI3 RPS6KA6 FAM13C TMEM219 OSMR LEAP2 NOX4 FGD4
ZNF19 TBC1D30 ADAMTS9 NR2F1 HTR6 CDK5RAP1 ALOXE3 RABL6 ESRRG ZNF274 NUTM2F H3C6 UBA6 FBXO38 GLS FAS TK2 CNBD1 C11orf16 OTOS EIF3F EID3 PRB2 LPXN CPA5
FOXD4L6 LRRC70 FAM135A TCF4 EVI5 CD1C FAM156B ZNF296 HMGB1 DHX9 IFNG XPO1 C12orf56 USP47 PPP1R9A TMPRSS11B PCDHGA8 SETDB1 ZPLD1 UNC5D CYLC2 CDKAL1 GRB7 C3orf22 ZNF404
RAB3B OXR1 FXYD6-FXYD2 ZNF711 SEMA6B C8orf89 DLX6 GARIN6 PLXNA4 SESTD1 SHCBP1 ZSCAN26 BDH2 ENSA CHRNA3 CPEB1 CFAP144 RAB4A TRDN NR1I3 ERCC8 EIF3A KRTAP19-3 DRC11 OR52R1
SLC30A10 HTR3B KANK2 NIPSNAP3A AGPAT5 FNTA BRI3BP ASAP3 KCNMB2 CDS1 DCDC1 TSPAN19 CSK IDO1 NCOA5 ZBTB37 RPGRIP1 SEC24D SYT4 RGS9 PAPOLB OR10V1 OSM MARCHF7 APTX
URI1 ANKRD13A PLEKHA8 KRTAP22-1 SYNJ2BP-COX16 SYNRG ARHGAP32 ILF3 SEC22A MARF1 ALKBH8 PI16 PIK3CG TTC28 JMJD1C NAIP ZNF680 KHSRP SGMS2 NPC1 ZNF99 KLK11 FAM156A CCDC77 KCNV2
SLC12A1 NEDD9 MSANTD4 TRIB1 IL22 ERG SDR39U1 MUCL1 PLPBP GFOD1 PRODH2 ACOT11 OR51B2 CCND1 ATP2A3 FABP2
